Organism: Homo sapiens
Source: Harmonizome dataset CCLE Cell Line Gene CNV Profiles
Set type: cell line
Association: gene-cell line associations by copy number variation of gene across cell lines
Measurement: copy number variation by microarray

High copy number (171):
MAGI2-AS2, CCKBR, LRRC8D, GEMIN8P4, LRRC8C, LRRC8C-DT, LRRC8B, GBP6, GBP1P1, GBP5, HFM1, ZNF644, BARHL2, ZNF326, CDC7, HSP90B3P, TGFBR3, MAGI2-AS3, ADGRL2, PBX1, DPYD-AS1, LOC100129138, MSH2, SAMD13, UOX,
DNASE2B, ZNHIT6, CCN1, RPF1, GNG5, CTBS, LINC01555, SSX2IP, PRKACB, MCOLN2, LPAR3, MAGI2, TTLL7, CLCA2, ODF2L, COL24A1, LINC01140, LMO4, HS2ST1, MCOLN3, MIR4423, DNAI3, BCL10, LOC646626, C1orf52,
SYDE2, CLCA4, CLCA1, LINC01364, SH3GLB1, SELENOF, GBP3, CLCA3P, DPYD, STAG3L2, PMS2P5, GTF2IRD2, NCF1, SPDYE7P, GTF2B, RBMXL1, KYAT3, PKN2, MTRNR2L1, GBP1, FLJ36000, CASTOR2, NSUN5P2, NCF1C, RCC1L,
GTF2IRD2B, ERICH6B, SIAH3, METTL27, CLDN4, LIMK1, ABHD11, BICDL3P, CLDN3, MIR4284, GBP7, POM121, GBP2, CBY2, TMEM270, VPS37D, ELN, LINC00563, LCP1, RUBCNL, RNU6-66P, BCL7B, TBL2, MLXIPL, FZD9,
EIF4H, BAZ1B, MIR590, LAT2, RFC2, CPB2, CPB2-AS1, GTF2I, CCL26, RHBDD2, MIR4651, MIR3914-1, MIR3914-2, SNORA14A, CCL24, SNORA31, TMEM120A, TPT1, POR, KCTD4, SLC25A30, LINC00330, TPT1-AS1, MDH2, GALNT17,
STYXL1, STAG3L3, NCF1B, FDPSP2, COG3, STAG3L1, TRIM74, TRIM73, FKBP6, NSUN5P1, STX1A, DNAJC30, DTX2, BUD23, SPDYE5, GBP4, POM121C, ZC3H13, CLIP2, GTF2F2, NRAD1, SRRM3, GPALPP1, SMIM2-IT1, NUFIP1,
FMNL2, HSPB1, YWHAG, SSC4D, ESD, TSC22D1-AS1, ZP3, PMS2P3, GTF2IRD1, TRIM50, GTF2IRD2P1, NSUN5, SERP2, SBDSP1, TSC22D1, POMZP3, FAM27E5, PFN1P2, LOC653513, CALN1, FGL2

Low copy number (61):
- MIGA1 (mitoguardin 1)
- PWWP2A (PWWP domain containing 2A)
- WDR72 (WD repeat domain 72)
- MIR1469 (microRNA 1469)
- NR2F2 (nuclear receptor subfamily 2 group F member 2)
- LETR1 (lymphatic endothelial transcriptional regulator lncRNA 1)
- LINC00924 (long independently transcribed non-coding RNA 924)
- ARRDC4 (arrestin domain containing 4)
- DENND2B (DENN domain containing 2B)
- HPSE2 (heparanase 2 (inactive))
- SERPINB11 (serpin family B member 11)
- BZW2 (basic leucine zipper and W2 domains 2)
- MPPED1 (metallophosphoesterase domain containing 1)
- PGPEP1L (pyroglutamyl-peptidase I like)
- SYNM (synemin)
- SPATA8 (spermatogenesis associated 8)
- RORA (RAR related orphan receptor A)
- FAM169BP (family with sequence similarity 169 member B, pseudogene)
- MIR4714 (microRNA 4714)
- GLRA1 (glycine receptor alpha 1)
- VCAN (versican)
- GALNT14 (polypeptide N-acetylgalactosaminyltransferase 14)
- LINC00923 (long independently transcribed non-coding RNA 923)
- UNC13C (unc-13 homolog C)
- GLI3 (GLI family zinc finger 3)
- SCAPER (S-phase cyclin A associated protein in the ER)
- RNU6-53P (RNA, U6 small nuclear 53, pseudogene)
- ADCY8 (adenylate cyclase 8)
- BCR (BCR activator of RhoGEF and GTPase)
- COL4A1 (collagen type IV alpha 1 chain)
- IGF1R (insulin like growth factor 1 receptor)
- CCDC83 (coiled-coil domain containing 83)
- SIGLEC5 (sialic acid binding Ig like lectin 5)
- COL4A2 (collagen type IV alpha 2 chain)
- CPLX1 (complexin 1)
- DYNC2H1 (dynein cytoplasmic 2 heavy chain 1)
- SELENOT (selenoprotein T)
- MTUS2 (microtubule associated scaffold protein 2)
- HERC2P3 (HERC2 pseudogene 3)
- ATP13A4 (ATPase 13A4)
- SUCLG2 (succinate-CoA ligase GDP-forming subunit beta)
- TP53TG3D (TP53 target 3D)
- ODF4 (outer dense fiber of sperm tails 4)
- MDGA2 (MAM domain containing glycosylphosphatidylinositol anchor 2)
- LRP1B (LDL receptor related protein 1B)
- TREML2 (triggering receptor expressed on myeloid cells like 2)
- SLC6A10P (solute carrier family 6 member 10, pseudogene)
- OR4F4 (olfactory receptor family 4 subfamily F member 4)
- FAM138A (family with sequence similarity 138 member A)
- ARHGAP6 (Rho GTPase activating protein 6)
- SLC36A3 (solute carrier family 36 member 3)
- ZNF84 (zinc finger protein 84)
- ZNF140 (zinc finger protein 140)
- SNORA49 (small nucleolar RNA, H/ACA box 49)
- LOC100130238
- EP400P1 (EP400 pseudogene 1)
- NOC4L (nucleolar complex associated 4 homolog)
- GALNT9 (polypeptide N-acetylgalactosaminyltransferase 9)
- DDX51 (DEAD-box helicase 51)
- LRCOL1 (leucine rich colipase like 1)
- FBRSL1 (fibrosin like 1)

Gene set: OC314
disease: cystoadenocarcinoma, low differentiated, papillary serous; G2/3 FIGO stage III c (Cell Line Ontology, CLO_0008231)
